GO term: MIB complex
Species: Rattus norvegicus
Database: Gene Ontology annotations
Description: A mitochondrial intermembrane space bridging complex consisting of components of the MICOS complex in the inner mitochondrial membrane, the SAM complex in the outer membrane, a conserved DNAJ protein (human DNAJC11) and Metaxin 1.
Identifier: GO:0140275
Synonyms: mitochondrial intermembrane space bridging complex; mitofilin complex
Parent terms: is a inner mitochondrial membrane protein complex
Aspect: cellular component
Evidence codes: ISO sequence orthology

Genes annotated directly (1):
- Dnajc11 (DnaJ heat shock protein family (Hsp40) member C11): part of, ISO
